InterPro Predicted Protein Domain Annotations
Organism: Homo sapiens
Source: Harmonizome
Protein domains predicted for gene products based on sequence similarity to known domain signatures

Tumour necrosis factor receptor 21: TNFRSF21
Spatacsin, C-terminal domain: SPG11
Leukocyte cell-derived chemotaxin 2, chordata: LECT2
NFRKB winged helix-like domain: NFRKB
Homeobox protein Hox1A3 N-terminal: HOXA13, HOXB13, HOXC13, HOXD13
Tyrosine-protein kinase Fgr: FGR
Endoplasmic reticulum, protein ERp29, C-terminal: ERP29
Pyridine nucleotide-disulphide oxidoreductase, class I, active site: DLD, GSR, TXNRD1, TXNRD2, TXNRD3
ATPase, F0 complex, subunit C, DCCD-binding site: ATP5MC1, ATP5MC2, ATP5MC3
Deoxyribonuclease I, active site: DNASE1, DNASE1L1, DNASE1L2, DNASE1L3
Chaperonin Cpn10, conserved site: HSPE1
Ribosome biogenesis factor, NIP7: NIP7
Ribosomal protein L5 eukaryotic/L18 archaeal, C-terminal: RPL5
Isoleucine-tRNA ligase, type 1: IARS2
tRNA modification GTPase MnmE: GTPBP3
Klotho: KL
Very large inducible GTPASE (VLIG)-type guanine nucleotide-binding (G) domain: URGCP
Transaldolase type 1: TALDO1
Protein LIN-9/Protein ALWAYS EARLY: LIN9
Transmembrane protein 18: TMEM18
Interleukin-3: IL3
Protein of unknown function DUF4553: LCOR
Alkylated DNA repair protein AlkB, homologue 8, N-terminal: ALKBH8
Hepatocyte nuclear factor 1, beta isoform, C-terminal: HNF1A, HNF1B
Domain of unknown function DUF1977, DnaJ-like: DNAJB12, DNAJB14, DNAJC18
Aspartate carbamoyltransferase: CAD
Centromere protein Chl4/mis15/CENP-N: CENPN
Cancer/testis antigen 47: CT47A12, CT47B1
Osteopetrosis-associated transmembrane protein 1 precursor: OSTM1
Bacterial transferase hexapeptide repeat: DCTN5, DCTN6, EIF2B5, GMPPA, GMPPB
